Organism: Gallus gallus
Source: Gene Ontology annotations
Aspect: molecular function
Evidence codes: IBA biological aspect of ancestor; IEA electronic annotation

Genes annotated directly (2):
- CTU2 (cytosolic thiouridylase subunit 2): enables, IBA
- TST: enables, IEA; IBA

Genes annotated directly: enables, IEA (4):
- LIAS (lipoic acid synthetase)
- TRMU (tRNA 5-methylaminomethyl-2-thiouridylate methyltransferase)
- MOCS3 (molybdenum cofactor synthesis 3)
- MPST

Further genes annotated to more specific terms (3):
MOCOS MOCS2 NFS1

GO term: sulfurtransferase activity
Catalysis of the transfer of sulfur atoms from one compound (donor) to another (acceptor).
Identifier: GO:0016783
Synonyms: sulphurtransferase activity
Parent terms: is a transferase activity, transferring sulphur-containing groups
Child terms with annotated genes: thiosulfate-cyanide sulfurtransferase activity (3); molybdenum cofactor sulfurtransferase activity (1); 3-mercaptopyruvate sulfurtransferase activity (1); lipoate synthase activity (1); molybdopterin synthase activity (1); cysteine desulfurase activity (1); molybdopterin-synthase sulfurtransferase activity (1); tRNA-5-taurinomethyluridine 2-sulfurtransferase activity (1)
